GO term: negative regulation of peroxisome proliferator activated receptor signaling pathway
Species: Sus scrofa
Database: Gene Ontology annotations
Description: Any process that stops, prevents, or reduces the frequency, rate or extent of the peroxisome proliferator activated receptor signaling pathway.
Identifier: GO:0035359
Synonyms: negative regulation of peroxisome proliferator activated receptor signalling pathway; negative regulation of peroxisome proliferator-activated receptor signaling pathway; negative regulation of PPAR signaling pathway
Parent terms: is a regulation of peroxisome proliferator activated receptor signaling pathway; is a negative regulation of intracellular signal transduction
Regulates: negatively regulates peroxisome proliferator activated receptor signaling pathway
Aspect: biological process
Evidence codes: IEA electronic annotation

Genes annotated directly (3):
- STUB1 (STIP1 homology and U-box containing protein 1): involved in, IEA
- PAQR3 (progestin and adipoQ receptor family member 3): involved in, IEA
- TWIST1 (twist family bHLH transcription factor 1): involved in, IEA
